MSLN (Homo sapiens): relations recorded in curated interaction databases

MSLN interacts with ANLN (BioGRID) [PMID 33961781]; APEX1 (BioGRID) [PMID 28986522]; APPBP2 (IntAct/BioGRID) [PMID 32296183]; ATP6V1A (BioGRID) [PMID 22939629]; BSPRY (BioGRID) [PMID 33961781]; BTF3 (BioGRID) [PMID 33961781]; CBLN4 (BioGRID) [PMID 33961781]; CPLANE2 (IntAct/BioGRID) [PMID 21988832]; DDX31 (IntAct/BioGRID) [PMID 28514442, 33961781]; DNASE1L1 (BioGRID) [PMID 33961781]; ECEL1 (BioGRID) [PMID 33961781]; EMC1 (BioGRID) [PMID 27342126]; EMC2 (BioGRID) [PMID 27342126]; FKBP14 (BioGRID) [PMID 33961781]; GGH (BioGRID) [PMID 33961781]; GOLGA8A (BioGRID) [PMID 33961781]; GXYLT1 (BioGRID) [PMID 33961781]; HDAC6 (BioGRID) [PMID 35676659]; HLA-G (BioGRID) [PMID 33961781]; IL5RA (BioGRID) [PMID 33961781]; LAMTOR3 (BioGRID) [PMID 22939629]; LARP1B (BioGRID) [PMID 33961781]; LY86 (BioGRID) [PMID 33961781]; LYPD3 (BioGRID) [PMID 33961781]; LYPD4 (BioGRID) [PMID 33961781].
MSLN interacts with MMGT1 (BioGRID) [PMID 27342126]; MPV17 (BioGRID) [PMID 22939629]; MRM3 (BioGRID) [PMID 22939629]; MRPL1 (BioGRID) [PMID 22939629]; MRPL16 (BioGRID) [PMID 22939629]; MRPL28 (BioGRID) [PMID 22939629]; MUC16 (HPRD) [PMID 14676194]; NCR3 (BioGRID) [PMID 33961781]; NDUFB5 (BioGRID) [PMID 22939629]; NDUFB9 (BioGRID) [PMID 22939629]; PCGF2 (BioGRID) [PMID 33961781]; PPY (BioGRID) [PMID 33961781]; PRG2 (BioGRID) [PMID 33961781]; RALA (BioGRID) [PMID 22939629]; RING1 (BioGRID) [PMID 33961781]; SDF2L1 (BioGRID) [PMID 33961781]; SFTPC (BioGRID) [PMID 33961781]; TGOLN2 (BioGRID) [PMID 35696571]; TRIM25 (BioGRID) [PMID 29117863]; ZBTB43 (BioGRID) [PMID 22939629]; ZDHHC23 (BioGRID) [PMID 33961781]; ZDHHC5 (IntAct) [PMID 31402609]; ZPBP2 (BioGRID) [PMID 33961781].